Transcription factor: KLF5 (KLF transcription factor 5)
Species: Homo sapiens
Database: TransmiR v3, literature

Activated microRNAs (11):
- hsa-mir-124-1: HEK-293T;pituitary adenoma, ChIP, Luciferase reporter assay; PMID 29309750
- hsa-mir-141: PMID 24126055
- hsa-mir-145: HEK-293T;pituitary adenoma, ChIP, Luciferase reporter assay; PMID 29309750
- hsa-mir-183: HEK-293T;pituitary adenoma, ChIP, Luciferase reporter assay; PMID 29309750
- hsa-mir-192: HepG2;BEL-7402, ChIP; PMID 32965165
- hsa-mir-200a: PMID 24126055
- hsa-mir-200b: PMID 24126055
- hsa-mir-200c: PMID 24126055
- hsa-mir-27a: HEK-293T, ChIP, Luciferase reporter assay; PMID 29782853
- hsa-mir-429: PMID 24126055
- hsa-mir-487a: HOS;MG63, ChIP; PMID 35765275

Repressed microRNAs (1):
- hsa-mir-338: SK-N-AS, ChIP; PMID 35033353
